Set: U87MG
Species: Homo sapiens
Database: Harmonizome dataset DepMap CRISPR Gene Dependency
Description: Glioblastoma cell line (Cancer Dependency Map)
Link: https://depmap.org/portal/cell_line/ACH-000075
Set type: cell line
Association: gene-cell line associations by sensitivity of cell line to gene knockdown
Measurement: relative cell proliferation

Genes (532):
CEP70, NKAIN2, DRD5, ASPA, MUC22, POGLUT3, OR10AG1, OR2L2, CLDN22, TGIF2LX, PIGG, OR2D3, CPXM2, NKG7, HLA-DQB2, OTC, TMEM151A, PHKG2, SLC23A2, LMBR1, ANKRD9, TRIM38, OR1N1, MET, KRTAP5-10,
DNAJC16, PARP15, OR6C65, OR51A7, NLK, UBXN7, HIF1AN, NDST1, TJP2, DLK1, TUT7, EPCAM, IGHMBP2, FAM216B, ITPR2, OR2T12, C10orf90, TMC5, PRSS58, OPN1LW, CCDC177, FAM216A, SP4, KRTAP6-2, NSUN6,
OR5M1, OR1Q1, OR6T1, ADRA1B, ACTL10, OR2B6, OR51V1, GREB1, EPCIP, TTPAL, OR6C74, PNPLA4, OR10R2, RPS6KA3, OR2A14, KIF26B, RAD54B, GNL1, SERTAD3, PRRT4, APOBEC3D, GLOD4, CPXM1, LTN1, ZNF141,
LIMK2, KLF10, FRK, CDR2L, KCTD18, GLRB, TMEM132A, ASTL, OR2AT4, SLC9A4, SMO, METTL24, CLC, MIDN, SEPTIN6, DDX39A, ARHGAP12, SLC43A1, OTUB2, OR8K5, C1orf116, POGLUT2, FUOM, CAPN12, OR8K1,
TFF1, CLK3, OSBPL6, ADAMTS17, AXDND1, SLC1A4, QDPR, ZNF473, LRP2BP, IMPACT, NFIC, REEP5, LDLRAD2, PCDHGB3, NPHP3, PCDHGA5, PAFAH2, TEX46, CTTN, RNF25, COL18A1, FAM171B, AGPAT3, BBS12, SLC35F3,
GNGT1, RPL22L1, SERINC5, ZNF654, KLHDC10, PRAMEF4, PCDHB8, MATN4, MUC17, OR2W1, NYX, PDE8A, IL15, ECHDC3, SDF4, OR52M1, SYT9, HLA-F, KIF1C, MT1HL1, PPP1R14C, LAMB3, ETFRF1, GYPA, XCL1,
UGT1A4, USP38, SDCBP2, FSD1L, LAX1, MCCC1, NME7, ST8SIA4, CCDC87, MAP2K6, UPF3A, OR51B6, TAF3, OR7E24, RNF208, LTBP1, CES5A, MS4A6E, ANGPTL1, EBLN1, TBC1D26, MAGEA12, OSGIN1, ZBTB14, EIF4ENIF1,
SVOPL, FAM13B, KIF9, NQO1, SERPINB10, ADAMTSL5, PUM3, PPP1R37, ACTA2, SEC23A, WDFY3, NIBAN3, SLURP1, SERPINA9, OR5M10, MYDGF, IFI27L1, ART4, TMPRSS2, OR2T6, APBB1, LYSMD4, CPD, IL36B, CHST4,
AK9, SETD6, PRAMEF11, PM20D2, ATP2B2, OR8B3, ZNF800, PSAPL1, MT1M, CGRRF1, PSME3IP1, AKAP8L, EML5, TMEM121, CHD3, ADAMDEC1, BBC3, EPHA4, H2BC14, KDM5C, OR4K13, COL21A1, ZC3H12B, NHERF1, GALR3,
IL31, KRTAP21-2, CST11, SERPINA10, MAGED2, OR6K3, SMIM2, SCYL3, P2RX7, OR2H1, E2F1, OR11A1, OR2G3, H3C2, DST, PAX1, SYT6, CPO, CTLA4, CST6, PTPRCAP, MAP2K7, FGF17, TFF2, BICDL1,
ENPP1, TNFRSF10B, IQCF3, PLPPR2, SERAC1, ACR, CD34, DSTYK, TMEM31, SMARCC2, CALM3, PPP2R5A, KLK10, FBN3, OR5B3, CYP4F22, PZP, CSMD1, PTPN4, BBOF1, DDX50, GJA1, OR13H1, ZNF532, ARHGEF18,
RABL2A, CLEC18A, MAZ, PXK, ZNF441, MYOM1, FOXG1, TAS2R1, GPX5, SGO2, UAP1L1, HMGB4, JUN, ST14, KIAA1549, KIF22, DEFB135, CA9, GPATCH3, HMGCLL1, RNF24, KCTD4, GLCCI1, MYO1A, TMEM109,
GNRH1, DCAF4L1, DIRAS1, ZNF440, APOC4, ROPN1, ZNF790, OR13G1, EGLN1, LRRC58, QRICH1, CAMK2N1, TEX11, MARCHF11, NLRP11, RPS6KA2, LNX1, GRM7, ARL2BP, MACF1, TMEM138, VIT, LARP1B, BTBD10, SLN,
MARK3, SLCO3A1, FUT3, NEFH, CMTM6, HOXC13, ZBTB42, GOLM1, NKAPD1, ACTL8, NANOS2, ANKRD31, OR2C3, KMT5B, TSNAX, MGST3, IFT57, LIPI, LILRB3, XAGE3, SLC8A1, GABBR2, BMP2, OR10A7, GLYATL1,
SUSD1, ZIM2, MGA, LRP5, SFMBT1, POLQ, NUDT6, LRP1, PRAMEF14, BEST4, CDK20, RAB37, UGT2B4, RIMKLA, EFHD2, PER2, SLC34A1, SSX3, OR5A2, H3C12, ANXA5, DYNC2H1, PAQR9, H3C1, NCAM2,
F7, SCARB1, PHKA2, MAP1LC3B, JSRP1, FAM47C, ATP1A3, GIGYF2, EPDR1, CMTM3, EXOC3L4, TMEM151B, GPR152, TMEM51, UBALD2, DNAJC14, NRXN3, TTN, DNAJC30, SLC12A4, ZNG1A, CFAP44, H1-0, TREX2, CEACAM5,
SLC4A9, LYSMD1, OR4D11, ZMYND8, GIPR, ALDH5A1, SMARCA1, NUMB, GAB1, SEMA3F, TFEC, SEC24B, ACTR3C, CPPED1, OR2T4, FAM219B, PLG, C10orf62, H4C2, RPS6KL1, SLC2A9, CLEC16A, IMPDH1, CEP85, ABCA13,
ADORA1, GARIN3, ZNF622, ADGRF4, ADCY8, HS3ST4, CCDC42, LATS1, PDZD4, SDC4, PSAT1, AGA, GRM1, EFNA2, BPIFB2, ERICH6B, TNFRSF10D, IZUMO1, PCSK5, FBXO6, TAB3, ITPRIPL2, RC3H1, AQP2, NIT2,
CPT1A, PRSS36, DENND1A, SLC48A1, ULBP1, TRIM31, PER3, AGBL5, CIC, AIMP2, MICALL2, ADPRS, FETUB, HDX, SLC37A1, CXCL13, ZUP1, PDE1B, KCNC1, PLA2G2E, SERTM1, TMEM72, TCEAL7, OR10J1, ASAH2,
MT1A, CAST, GPATCH2, PCDHGA4, CDC14B, SEMA3G, EBF2, CATSPER3, PRKCA, INSL5, ACO1, LYRM2, PHOSPHO1, MUC21, RHBDD1, AADAT, CALHM5, ZNF766, PINX1, CTAGE9, SRRM5, NISCH, DAW1, H3C4, REG1A,
ACADM, KRTAP20-1, OTOF, PPIC, OLIG1, PCGF2, VPS4A, ENPP6, MYMK, GOLGA8N, BET1L, PPP3CA, C11orf42, CBLB, COG6, PHLPP2, AS3MT, GJC2, HAVCR1, LELP1, ACTA1, ZNF587, GABRD, IL13, ADCK2,
NEMF, GUCA1C, GOLGA6L6, ITGBL1, USP6, CEPT1, ASCL5
